Organism: Homo sapiens
Source: Harmonizome dataset DISEASES Text-mining Gene-Disease Association Evidence Scores 2025
Set type: disease
Association: gene-disease associations from automated text-mining of biomedical literature
Measurement: association by text-mining

Genes (1255):
NF1, NF2, PTPN11, SOS1, SHOC2, LZTR1, RASA1, HRAS, SPRED1, BRAF, NRAS, MAP2K1, SMARCB1, KRAS, MAP2K2, SDHD, TMEM127, SDHB, MTOR, RASA2, TP53, SOS2, MRAS, PDGFRA, KIT,
AKT1, MEN1, RET, PTEN, RRAS, PIK3CA, CDKN2A, NFIC, RAF1, SDHAF2, TSC2, SDHA, KIAA1549, RDX, EGFR, PIK3CG, MSN, PIK3CB, SRC, PIK3CD, PPP1CB, A2ML1, RRAS2, TCHP, SHOX,
SDHC, MAX, ATRX, SUZ12, SYNGAP1, SOX10, CD34, MAPK3, ARAF, IDH1, EZR, TBL1XR1, H3-3B, GRB2, ERAS, LATS1, FGFR1, MYBPC3, H3C12, CSH2, MYH7, IGF1, CTNNB1, EPB41, FGFR3,
EGF, SST, SMARCA4, SYP, H3-5, MYC, H3-4, H3C13, RABIF, SMARCE1, RALGDS, TERT, PMS2, MSH6, TRAF7, GFAP, ANO1, PDGFRB, SPRED2, RNF213, BRCA1, TSC1, CHGA, FMR1, MDM2,
NTRK1, CDK4, MSH2, MLH1, SMARCA2, PTS, SAV1, CDC42, KAT6B, UTP6, RIT1, MECP2, ERBB2, MGMT, BRCA2, IDH2, KIF1B, PIK3C3, EZH2, TGFB1, RHEB, KITLG, MAPK1, PRKAR1A, CCND1,
CHD7, FGFR2, ENO2, CDKN2B, IGF1R, PLEK, TBX5, PLEK2, OMG, DAXX, EPAS1, CRLF3, H3-3A, OLIG2, ATM, ALK, FAM131B, NES, NPHS1, ABL1, SHH, STAT3, PTCH1, STK11, LGALS4,
NRG1, PRKAG2, EVI2A, YAP1, KMT2D, SOX2, CHEK2, LATS2, FGF2, PAX3, MYOG, AMOT, EVI2B, KLF4, FGF8, GAPDH, INS, MYCN, NOTCH1, MYH14, MYB, PNMT, JUN, CDKN1B, GNAS,
FLT3, SPRED3, TNNT2, GAST, GATA4, ACTC1, DICER1, CUL3, LRRC37B, RPS6KB1, GNAQ, RUNX1, PRKACB, EGLN1, DCAF1, FH, ETV6, MDH2, VIP, FGF10, NLGN3, PRKACA, SMARCA1, RALA, FGF4,
TBX1, PRKACG, MET, SHANK3, S100B, FGF3, MUTYH, SUFU, FGF18, FBN1, FGF9, RPS6KA3, GNA11, MYL2, FGF17, MITF, CREBBP, GH1, MYH6, HIF1A, POMC, ARID1B, GH2, FGF5, FGF22,
IGF2, SH3BP2, GFER, FGF16, PTPN1, FGF7, FGF6, ACTB, ARID1A, WWC1, RHOA, FGF20, MYOD1, NGF, GHR, KDR, EIF2AK3, BAP1, RPTOR, DUSP6, MPZL1, CBL, ERBB3, SOX9, MCF2,
NFATC4, ASXL1, IGFBP3, MYL3, TBX20, TEAD1, BCL2, CD44, CFC1, GAB2, JAG1, SETBP1, RPS6KA1, PXDN, H2AC20, H2AC18, PXDNL, KDM6A, ADAP2, SPRY1, SMARCC1, CD274, CDH1, TPM1, SRCAP,
EIF4E, ARID2, PALB2, NSD1, WT1, PIK3R1, NKX2-5, NCAM1, RICTOR, CREB1, LMNA, EWSR1, PAX7, IL6, CDKN1C, CSH1, NRXN1, TTN, HDAC9, PECAM1, SSX2, FN1, WWTR1, NTRK3, STAT5B,
PPP1CC, SETD2, JAK2, CSF1R, MSI1, GCG, VHL, PXN, FOXO1, NTRK2, GSK3B, FLT4, DPYSL2, PAX6, RAB11FIP4, CDK6, NOTCH2, DNAH8, BMP4, BDNF, SMAD4, FABP7, CASP3, CSF2, ERBB4,
SRGAP3, KSR1, FOS, RAC2, PPY, SLC25A11, MAP3K8, EGR2, RNF135, SSTR2, FLT1, GLI1, MOB1A, BANF1, GATA2, ESR1, PTK2, TACC1, ALB, AKT3, SMARCC2, RPS6KA2, ELN, GAB1, PTH,
KCNQ1, RASSF1, ANKRD11, SHC1, DNMT3A, CHD3, RASGRP1, HGF, H3C2, UBE3A, STK3, CTXN3, GHRH, CD8A, POU5F1, CACNA1C, PTPRC, RUNX2, POLR2A, AXL, LIMK2, DEPDC5, FHDC1, CD68, RBBP4,
LAMP2, FBXW7, GUCY1A1, CD99L2, BARD1, SRSF2, ARSL, NGFR, TNF, SCN5A, EIF4EBP1, FLNA, TEFM, KMT2A, LOX, SRGAP2, FGFR4, RASAL1, RB1, MAF, H2AZ1, CD99, LIMK1, RYR2, BIRC5,
HSP90AA1, EP300, HSP90AB1, PKP2, KCNH2, PRL, SLC2A1, IRS1, COL1A1, ACTA2, CUL7, BRD4, CDH17, STK24, NEFL, TNNI3, H2BC21, AURKA, VASP, CALB2, KAT6A, PARP1, ZIC3, CD4, TET2,
STAT5A, MAML3, EPB41L3, ISL1, STK4, IL1B, PDGFB, SRY, RASSF5, CXCL12, CALM3, ATAD5, FGF13, FLNC, MAMLD1, H3C3, SCRIB, RAP2A, TGFBR2, CDKN2C, SLCO6A1, BCR, COL2A1, NANOG, CHD8,
ACTN2, NFKB1, CXCR4, MMP9, SCN2A, COPRS, MLST8, GDNF, LSM2, RASA3, UQCC2, RAD51C, MYBL1, CSF1, EPHB4, MDM4, POSTN, RBM20, TYR, DMD, CDKN1A, SYN1, KAT2B, RPS6KB2, NIPBL,
IKZF1, TH, PAK1, MYH11, CDKL5, ROS1, MAPK7, RPS6, EED, CALML3, AKT1S1, SMAD9, REN, RELN, CFTR, PTPRA, CDKN3, CDK2, GAP43, CSDE1, GLMN, DLG4, GLB1, CALML5, CALML6,
CALML4, COQ6, TAOK1, CCN2, CFL2, IHH, NLGN4X, MBP, IGFALS, FOXC2, NFIX, CNTNAP2, GPR101, CDH2, CTLA4, FGD1, MAPK8, MAPKAP1, INSR, PLK1, MOB1B, SPRY2, BCL2L11, BCL2L1, RASGRF1,
MCL1, EZHIP, HGFAC, CFL1, FKBP1A, KAT2A, BMP2, FRS2, EGLN2, PROM1, BMPR1A, PTPRJ, CCL2, TGFBR1, PDCD1, RCE1, COMMD3-BMI1, SHANK2, PGR, FANCA, PHOX2B, SCN1A, GJA1, APP, BMI1,
HMGA2, DYRK1A, PTPN7, IFNG, VCL, ACVR1, TMEM11, DNMT1, OTX2, ARHGAP35, CCND2, KANSL1, ETFDH, CRKL, KMT2C, SAMD9L, AMOTL2, B3GAT1, TEK, CDK1, DSP, L1CAM, ASCL1, RNF130, RECQL4,
SNAI2, RBFOX1, GRIN2B, NFIA, PTPN14, SOX18, PDGFA, GNRH1, CCNL2, JAK3, CCN1, SCT, PTPN2, COL3A1, CDK5, GRIN2A, IL3, TLN2, IFNA1, ACAN, PIEZO1, SMO, NAB2, CHD4, TGFA,
PRKCA, EPHA2, TWIST1, MED28, PHF7, HMGCR, PHLDB1, H3C6, DEPTOR, SAMD9, EIF4EBP2, RAC1, FYN, FGF23, CCBE1, PLCG1, CUL1, RBFOX3, TAOK2, MSL2, CCL5, CEBPA, TRIM8, TIAM1, ELAVL2,
PBRM1, PTHLH, MAP3K11, MN1, TBL1X, STAG2, SNAI1, SP7, TLE1, BGLAP, MMP2, PIK3R2, SSTR5, CACNA1B, AKT2, CRELD1, IFNA2, HDAC1, PTPN3, CALD1, CDC73, GATA1, ZRSR2, MDK, FOXG1,
OLIG1, RAD51D, GLI2, SH2B3, PPP2R5D, PDPN, SSX1, LIN28A, NR2F2, VGLL4, CNP, ERBIN, MED13L, GRM5, TOP2A, IQGAP1, FAT1, E2F1, TAB2, FANCC, PHGDH, SMAD3, ZEB2, PTPN6, PTCH2,
RABL3, PPP6C, SMAD2, GATA6, EPO, AFP, ATP4A, EPCAM, ADNP, RTEL1, MEF2C, CTCF, RAD51, PTN, MAP3K1, U2AF1, CUX1, LCK, RALB, NCOR1, SGK1, NPPA, IQCJ-SCHIP1, KCNA3, SCHIP1,
SMN2, PCNA, PI3, RUNX1T1, EDN1, CSK, ATP12A, SIRPA, CAMTA1, POLE, NFIB, NR0B2, EYA1, CLCN6, NPM1, NUAK2, RREB1, TLN1, CAV1, RGL3, DDX3X, QKI, CHEK1, MYL7, TMEM43,
USP6, SMN1, TBX6, AHDC1, GJB2, MSH3, PATJ, CRK, AR, AIF1, ALPK3, DUSP5, DDX41, FAT4, APTX, KCNJ2, ELAVL4, AFDN, SMARCA5, FOXM1, COL1A2, CD19, TFE3, MAP4K4, YY1,
CCNA2, IGFBP2, KRIT1, RAB5A, FUS, VEGFC, TIAL1, RASAL2, GLI3, AEBP2, RASSF3, STAT1, HDAC2, COQ2, ACP1, APOBEC1, WRN, ETV1, HAND2, IL10, CSF3R, JAK1, STAT6, FUBP1, ABI3,
PTPN9, SOX11, JARID2, MAPT, RELA, PLP1, EHMT1, BAG3, SPP1, PROKR2, RAP1A, RYR1, TGFB2, PPARG, RAP1B, MED12, STXBP1, NEXN, SRSF1, ICMT, CD1A, IL2, DUSP4, WNT1, PEBP1,
KRT7, RASSF2, SMC1A, RIN1, XPO1, CEBPD, ANXA5, CELF2, PROX1, GTPBP4, RAD50, EIF4A1, THY1, EIF4A2, BMPR2, ULK1, CHMP1B, OBSL1, LARP1, CXCL8, TP73, PCNT, ETS1, VCP, SEMA3A,
MYPN, LEFTY2, CEACAM5, CYFIP1, KDM5C, DKK1, ADCY8, TBX3, ARHGEF6, SETD5, NRXN2, ZNF346, VAV1, WNT5A, CSRP3, SYK, ZEB1, SBDS, NEUROG2, SSTR1, DVL1, ILF3, HOXA9, EGR1, PTPRS,
FLCN, ZIC1, MME, LIF, FOXP1, GRIA1, CD1E, H4C6, CASQ2, AMOTL1, BTLA, PDE11A, RASA4, AUTS2, CMC4, PPP1R12A, SOX17, NR3C1, KDM1A, DIAPH1, YWHAZ, POLD1, NLGN1, CCNB1IP1, TTR,
PTPN13, CD1B, NKX2-1, EZH1, PTPRD, WHR1, NODAL, POTEF, RGL2, PDSS2, IFNA17, CBLIF, NOTCH3, ARF3, NFATC1, CAMK2A, CCDC8, ENG, PTGS2, FRMD6, PHC3, CCNB1, ELAVL3, HSPA4, DROSHA,
RBPJ, PPM1D, LYN, PVALB, BAX, PTPN12, TEAD4, SCARF2, GRB10, DAB2IP, GABRA1, MSX1, TNFSF11, PDSS1, ALDH1L1, MED18, PTPRZ1, AXIN1, AXIN2, CASP8, RBX1, VWF, FOXO3, GLA, KCNQ2,
H4C7, ARID5B, SUPT6H, SDHAF1, SKP1, SIRT1, CYCS, JUP, EFNB2, ANKRD26, VGLL2, RASGRF2, CDH5, PTPN5, PMS1, SPRY4, ARHGAP1, DCHS1, PHF6, RASAL3, THBS1, EPOR, TAF1, CD1D, WNT3A,
HNF4A, TEAD2, NEDD8, SLIT3, LAMA2, SYT1, PRSS56, NEFH, CD1C, PPP2CA, NR5A1, ZFPM2, PITX2, CUL4B, CKMT1B, CIC, PAX5, TNNI1, GPR20, SATB2, IFNA13, ACE, CD163, HOXB7, TCOF1,
U2AF2, DGCR8, AGFG1, HUWE1, SIX1, HEY2, AJUBA, ABCC9, MC1R, NCOA2, RNF7, HCN4, IFNA7, IFNA16, IFNA21, CNKSR1, DSG2, TXNDC9, MLH3, ARHGAP17, STUB1, IFNA14, HDHD5, PRKN, DSC2,
SETD1A, CHD1, IFNA5, SNRPA1, CKM, UBE3B, PDCD4, CCNE1, SASH1, MRTFA, CHST11, SLC12A5, IFNA4, WASL, IFNA10, CDH23, IFNA6, MTAP, IFNA8, DIS3L2, COQ8A, WAS, HGS, AGT, GHRHR,
HEY1, DBH, RBFOX2, BTRC, NPPC, MYO7A, ILK, PLCE1, TP63, FAF2, TM4SF20, NFKBIA, GATA3, RARA, AGO2, DSCAM, PRR5, AMH, APOE, BTK, FOXC1, FANCG, NTHL1, PCBD2, CKB,
CKMT2, CUL4A, CLDN7, PRKDC, SNRPA, IL4, PAPPA2, SRF, CLDN1, SNRK, GABRB3, TIE1, NCK1, SLC6A2, EPHB2, SHANK1, ZNF569, A1BG, ITGB1, LEP, ACVRL1, AP1B1, TIA1, RAB40AL, SPTBN1,
DNAH11, CX3CR1, ZNF629, MORC2, CCNA1, RAD21, ZNF501, TBP, TCAP, IL1A, ZNF763, ZNF44, DDB1, ZNF436, SEPTIN3, AMMECR1, TFAP2B, FUT4, NEDD4, SNRNP70, PRKCZ, CDK13, RABGEF1, PTPRF, POU1F1,
MAP3K9, SF3B1, CRP, CSF3, RASD1, ACTL6A, LRP5, BDP1, TJP1, SNAP29, GUSB, BMP7, DHCR7, MAPK8IP3, RAG2, DISC1, FLNB, ITGAM, NTF3, TRRAP, TIMP3, TYK2, PTPRB, HNMT, SH3PXD2A,
PDPK1, PTPRT, CRYBB2, SDCBP, TBR1, UCHL1, TPM3, ROCK1, TGFB3, FBN2, CUL2, SETDB1, RING1, NLGN2, ANKRD1, RHOC, DNAJC22, BRPF1, HTT, RNMT, CCND3, NAA15, EVC2, TACC3, FOSL1,
PBX1, CCM2, DYNC1I2, ERCC2, HHAT, MED13, FOXR2, CHI3L1, KRT5, RERE, MLLT10, TCF12, AIP, LRRC70, FASLG, ALPL, AURKB, MAP2K3, CELF6, PHF10, CNTF, GJA5, MLLT3, MXD1, MMUT,
GLYATL1, HNF1A, DES, MAP3K7, DUSP1, LIN28B, AREG, BAZ1B, PIWIL4, PINK1, MAP4K5, KDM6B, CCL3, GPT, BUB1B, CNTLN, USH2A, EIF4G1, RAP2B, PAK4, MSX2, FOXP2, NEUROD1, OXT, YEATS4,
PRMT5, PTPN18, DRD2, AGO1, ETV4, ATP1A3, KAT8, ZNRF3, DET1, ADGRL2, MAPK14, ZAP70, ZPBP, MYF5, PIWIL1, RACK1, CDH19, USP8, WEE1, ELAVL1, DLL1, MAP3K5, SLC1A3, MX1, SOD1,
CABIN1, TAC1, ACTN1, FOXH1, SEMA3F, CTNNA1, TBX18, LDB3, CELSR1, MTHFR, GOLGA7, CRYAB, DLK1, SMC3, TYRP1, IFNB1, PTPRU, RAB11A, HIPK2, ARNT, ATP7A, MAPK12, CSPG4, COL4A5, NUB1,
MRE11, SCN9A, PAX8, EFEMP2, RBM17

Gene set: RASopathy
